Organism: Homo sapiens
Source: Harmonizome dataset dbGAP Gene-Trait Associations
Set type: trait
Association: gene-trait associations curated from genetic association studies
Measurement: genetic association by data aggregation from genome-wide association and other genetic association studies

Genes (10):
- ATXN2 (ataxin 2)
- PTPN2 (protein tyrosine phosphatase non-receptor type 2)
- CD247 (CD247 molecule)
- PHF19 (PHD finger protein 19)
- YDJC (YdjC chitooligosaccharide deacetylase homolog)
- STAT4 (signal transducer and activator of transcription 4)
- UBASH3A (ubiquitin associated and SH3 domain containing A)
- SPRED2 (sprouty related EVH1 domain containing 2)
- ELMO1 (engulfment and cell motility 1)
- IFI16 (interferon gamma inducible protein 16)

Set: Autoimmune Diseases
